Organism: Mus musculus
Source: TFLink, small- and large-scale evidence

Targets (1):
- Ckm (creatine kinase, muscle)

Transcription factor: Nvl (nuclear VCP-like)
